Gene set: nuclear appearance variant WBPhenotype:0001028
Species: Caenorhabditis elegans
Database: WormEnrichr library RNAi Phenotypes WormBase 2018
Set type: genes associated with a phenotype

Genes (224):
act-1, act-2, act-3, act-4, act-5, air-1, apb-1, arf-1, atln-1, atp-3, B0511.19, bcas-2, bir-2, bud-31, byn-1, C47E8.11, C47G2.3, C48E7.1, C50E10.2, C52E4.12, C52E4.7, cap-1, ccf-1, ccm-3, cct-1,
cct-4, cct-5, cct-6, cdc-25.1, cdk-1, cgh-1, clec-205, copa-1, copb-1, copb-2, copd-1, copz-1, cpsf-1, csr-1, cyb-3, cyk-4, cyl-1, dars-1, dcaf-13, ddb-1, dhc-1, dlc-1, drh-3, E02H1.1, E03H4.8,
ect-2, eef-2, eftu-2, egg-3, egg-6, ego-1, eif-3.D, ekl-1, emb-1, erfa-3, F02E9.3, F21D5.7, F29C6.1, F38A1.8, F45E12.5, F45G2.8, F49C12.12, F57B9.8, F59C6.12, fbxb-72, fdps-1, fkh-6, gasr-8, gck-1, gcy-33,
gld-1, gld-2, gpb-1, grl-17, gtf-2H1, hcp-3, hmgr-1, hmgs-1, hsp-1, hsp-4, hsp-90, ifet-1, iff-1, ifg-1, ima-3, K10D2.5, K12H4.3, knl-2, lam-1, let-70, let-716, let-754, lin-3, lin-41, lin-45,
lin-53, lmn-1, mcm-4, mdt-15, mep-1, met-2, mff-2, mig-22, mog-5, mog-7, mppe-1, mup-2, ndub-10, noah-2, noca-1, npp-10, npp-7, nst-1, nud-1, orai-1, paa-1, pab-1, pap-1, pas-3, pas-6,
pat-10, pat-3, pat-4, pbs-2, pbs-3, pbs-4, pcf-11, pes-8, plc-1, plc-3, plrg-1, pno-1, pod-1, pold-1, pro-1, prp-19, prp-8, puf-5, puf-6, puf-7, R05D3.12, R13A5.7, rab-11.1, rab-11.2, ran-2,
ran-3, rga-3, rho-1, rnr-2, rog-1, rpl-11.1, rpl-11.2, rpn-1, rpn-2, rpn-3, rpn-7, rps-24, rpt-1, rpt-3, rpt-5, san-1, sar-1, sds-22, sec-16A.1, sec-61.A, set-22, sftb-1, skp-1, sly-1, smc-4,
snap-1, snf-10, snr-1, snr-2, snr-4, snr-6, spcs-2, spig-1, srpa-68, stt-3, syf-3, T07A9.14, T10B5.3, T19A6.4, tads-1, tba-1, tba-2, tba-4, tbg-1, tbx-33, teg-4, tfg-1, timm-23, toe-1, top-3A,
tpxl-1, ttr-14, txt-17, uaf-2, uba-1, vha-1, vha-10, vha-13, vha-14, vha-16, vha-19, vha-2, vha-4, vha-8, vha-9, vrk-1, W04D2.4, wdr-12, wee-1.3, Y47G6A.9, Y54G2A.15, Y65B4A.8, Y75B12B.11, ykt-6
